Organism: Homo sapiens
Source: DisGeNET, all sources
Class: Finding

Score 0.1 to 0.3 (13):
CHRNA1, CHRNB1, CHRND, CHRNE, COL13A1, LRP4, MUSK, RAPSN, SCN4A, TTN, AK9, DOK7, AGRN

Disease: Orthopnea
UMLS: C0085619
